Gene set: Cells - EBV-transformed Lymphocytes Female 20-29
Species: Homo sapiens
Database: Enrichr library GTEx Tissues V8 2023
Set type: genes expressed above or below average in a tissue or tissue sample
Resource: https://gtexportal.org/home/

Up-regulated or higher (100):
OR2T34 NEUROG2 TMEM156 CD48 TNFRSF17 SPN TNF CCL17 PIM2 CD40 GSX2 CCR8 HLA-DOA OR2T29 VASH2 TNFRSF13B FSBP ZC3H12D TSPAN33 EBI3 IRF4 BTLA DUSP2 RUMY3 BLNK
ANGPTL6 OR2T5 ZNF318 AICDA PMAIP1 LY75 ZCCHC7 IRF5 PIK3R6 HLA-DRA NEK6 TNFRSF13C GCSAM LTA MACROD2 SLAMF1 POU2AF1 WNT10A CCR7 CCL22 TMSB15B OR2T3 SKAP1 CLEC2D CD79A
IRF8 MTFP1 STAP1 WDFY4 SLAMF6 MYBL2 IFIH1 ZNF695 SPIB APOBEC3H HLA-DQB1 OR2T2 HLA-DQA1 SH3KBP1 SLAMF7 CLEC17A NFKBIE BATF TNFRSF8 TCL1A CD80 USP17L15 SIT1 CENPM IL21R
RAD54B DUSP22 PNOC LY86 MCM2 RGS10 EAF2 TLR10 TRAF1 GPR174 TNFSF9 IL40 RUMY4 CD70 FCER2 BHLHE22 RUMY2 PAX5 IFNA13 HLA-DPA1 TIFA IKZF2 P2RY10 EED OR2G6
